TRMT2B
Homo sapiens, Harmonizome dataset Pathway Commons Protein-Protein Interactions

tRNA methyltransferase 2 homolog B (S. cerevisiae). This gene encodes a homolog of the TRM2 gene in S. cerevisiae. The yeast gene encodes a tRNA methyltransferase that plays a role in tRNA maturation. The yeast protein also has endo-exonuclease activity and may be involved in DNA double strand break repair. Alternative splicing results in multiple transcripts encoding different isoforms. [provided by RefSeq, Nov 2009] (NCBI Entrez Gene Database, 79979)

Link: http://www.ncbi.nlm.nih.gov/gene/79979
Set type: interacting protein
Association: protein-protein associations from low-throughput or high-throughput protein-protein interaction data
Measurement: association by data aggregation

Genes (2):
NRF1, UBC
